Vaccinia virus Lister: curated Gene Ontology annotations
Source: UniProt-GOA
Evidence codes: ISS sequence or structural similarity

virion membrane (cellular component, GO:0055036)
- OPG190 (Protein OPG190): located in, ISS
